resistance to chemicals: decreased (edelfosine)
Saccharomyces cerevisiae S288C, Saccharomyces Genome Database phenotype annotations

Parent terms: is a resistance to chemicals: decreased

Genes whose perturbation gives this phenotype (61):
- VMA9 (H(+)-transporting V0 sector ATPase subunit e): null, classical genetics PMID:23344949; null, systematic mutation set PMID:23344949
- BIM1 (microtubule-binding protein BIM1): null, systematic mutation set PMID:23344949
- ELO2 (fatty acid elongase ELO2): null, classical genetics PMID:16155007; null, systematic mutation set PMID:23344949
- SNF1 (AMP-activated serine/threonine-protein kinase catalytic subunit SNF1): null, classical genetics PMID:23344949; null, systematic mutation set PMID:23344949
- VMA11 (H(+)-transporting V0 sector ATPase subunit c'): null, classical genetics PMID:23344949; null, systematic mutation set PMID:23344949
- UBP6 (ubiquitin-specific protease UBP6): null, systematic mutation set PMID:23344949
- COX17 (copper metallochaperone COX17): null, systematic mutation set PMID:23344949
- SPF1 (ion-transporting P-type ATPase SPF1): null, systematic mutation set PMID:23344949
- GAL11 (Gal11p): null, systematic mutation set PMID:23344949
- SEC22 (SNAP receptor SEC22): null, systematic mutation set PMID:23344949
- SNF6 (Snf6p): null, systematic mutation set PMID:23344949
- VMA7 (H(+)-transporting V1 sector ATPase subunit F): null, classical genetics PMID:23344949; null, systematic mutation set PMID:23344949
- VMA3 (H(+)-transporting V0 sector ATPase subunit c): null, classical genetics PMID:23344949
- REI1 (Rei1p): null, systematic mutation set PMID:23344949
- VMA8 (H(+)-transporting V1 sector ATPase subunit D): null, classical genetics PMID:23344949
- SWI6 (transcriptional regulator SWI6): null, systematic mutation set PMID:23344949
- ELO3 (fatty acid elongase ELO3): null, classical genetics PMID:16155007; null, systematic mutation set PMID:23344949
- SIP3 (Sip3p): null, systematic mutation set PMID:23344949
- DEF1 (DNA damage-responsive RNA polymerase-degradation factor DEF1): null, systematic mutation set PMID:23344949
- VMA21 (Vma21p): null, classical genetics PMID:23344949; null, systematic mutation set PMID:23344949
- PDX3 (pyridoxamine-phosphate oxidase PDX3): null, systematic mutation set PMID:23344949
- PMA1 (H(+)-exporting P2-type ATPase PMA1): repressible, classical genetics PMID:23344949; unspecified, classical genetics PMID:27291296
- ASC1 (40S ribosomal protein RACK1 ASC1): null, systematic mutation set PMID:23344949
- YDR521W: null, systematic mutation set PMID:23344949
- YBR178W: null, systematic mutation set PMID:23344949
- YJL175W: null, systematic mutation set PMID:23344949
- DBF2 (serine/threonine-protein kinase DBF2): null, systematic mutation set PMID:23344949
- VMA4 (H(+)-transporting V1 sector ATPase subunit E): null, classical genetics PMID:23344949; null, systematic mutation set PMID:23344949
- VMA10 (H(+)-transporting V1 sector ATPase subunit G): null, classical genetics PMID:23344949; null, systematic mutation set PMID:23344949
- PAA1 (polyamine acetyltransferase): null, systematic mutation set PMID:23344949
- VMA13 (H(+)-transporting V1 sector ATPase subunit H): null, classical genetics PMID:23344949
- VMA5 (H(+)-transporting V1 sector ATPase subunit C): null, classical genetics PMID:23344949; null, systematic mutation set PMID:23344949
- NAP1 (histone chaperone NAP1): null, systematic mutation set PMID:23344949
- TRK1 (Trk1p): null, classical genetics PMID:23344949; null, systematic mutation set PMID:23344949
- LCB1 (serine C-palmitoyltransferase LCB1): conditional, classical genetics, permissive temperature (25°C) PMID:16155007
- PGD1 (Pgd1p): null, systematic mutation set PMID:23344949
- SNF5 (Snf5p): null, systematic mutation set PMID:23344949
- SER1 (O-phospho-L-serine:2-oxoglutarate transaminase): null, systematic mutation set PMID:23344949
- SRB2 (Srb2p): null, systematic mutation set PMID:23344949
- AFG3 (AAA family ATPase AFG3): null, systematic mutation set PMID:23344949
- ERG3 (C-5 sterol desaturase): null, classical genetics PMID:16155007; null, systematic mutation set PMID:23344949
- AKR1 (palmitoyltransferase AKR1): null, systematic mutation set PMID:23344949
- SCS7 (fatty acid alpha-hydroxylase): overexpression, classical genetics PMID:16155007
- PDA1 (pyruvate dehydrogenase (acetyl-transferring) subunit E1 alpha): null, systematic mutation set PMID:23344949
- SHY1 (cytochrome oxidase assembly protein SHY1): null, systematic mutation set PMID:23344949
- SPT7 (SAGA histone acetyltransferase complex subunit SPT7): null, systematic mutation set PMID:23344949
- VMA16 (H(+)-transporting V0 sector ATPase subunit c''): null, classical genetics PMID:23344949; null, systematic mutation set PMID:23344949
- SIN3 (transcriptional regulator SIN3): null, systematic mutation set PMID:23344949
- CYC2 (oxidoreductase): null, systematic mutation set PMID:23344949
- SPO14 (phospholipase D): null, systematic mutation set PMID:23344949
- HTZ1 (histone H2AZ): null, systematic mutation set PMID:23344949
- VMA2 (H(+)-transporting V1 sector ATPase subunit B): null, classical genetics PMID:23344949; null, systematic mutation set PMID:23344949
- SNF4 (AMP-activated serine/threonine-protein kinase regulatory subunit SNF4): null, classical genetics PMID:23344949; null, systematic mutation set PMID:23344949
- VMA6 (H(+)-transporting V0 sector ATPase subunit d): null, systematic mutation set PMID:23344949
- BEM1 (phosphatidylinositol-3-phosphate-binding protein BEM1): null, systematic mutation set PMID:23344949
- VMA22 (Vma22p): null, classical genetics PMID:23344949
- ETR1 (enoyl-): null, systematic mutation set PMID:23344949
- VPH2 (Vph2p): null, classical genetics PMID:23344949; null, systematic mutation set PMID:23344949
- RPB4 (DNA-directed RNA polymerase II subunit RPB4): null, systematic mutation set PMID:23344949
- LIP5 (lipoate synthase): null, systematic mutation set PMID:23344949
- SNF2 (SWI/SNF catalytic subunit SNF2): null, systematic mutation set PMID:23344949
